Gene set: Malignant tumor of colon
Species: Homo sapiens
Database: Enrichr library DisGeNET
Set type: genes associated with a disease
Resource: https://www.disgenet.org

Genes (2000):
MARCHF2, MARCHF8, SEPTIN9, A2M, AAGAB, ABCB1, ABCB5, ABCB6, ABCC1, ABCC3, ABCG2, ACACA, ACAN, ACE, ACKR3, ACRBP, ACSL4, ACTA2, ACTB, ACTG2, ACVR2A, ADAM17, ADAM9, ADAMTS12, ADAMTS15,
ADAMTSL3, ADIPOQ, ADIPOR1, ADIPOR2, ADM, ADORA2B, AFDN, AFP, AGER, AGGF1, AGO2, AHCY, AHR, AHSA1, AHSA2P, AHSG, AIM2, AIMP1, AIMP2, AKAP10, AKAP4, AKR1B1, AKR1B10, AKR1C1, AKR1C3,
AKT1, AKT2, ALB, ALCAM, ALDH1B1, ALK, ALOX15, ALOX5, ALPG, ALPP, ALX4, AMOTL2, AMPD3, ANG, ANGPT1, ANOS1, ANPEP, ANTXR1, ANXA10, ANXA5, ANXA6, AOC4P, APAF1, APC, APC2,
APCDD1, APEX1, APOA1, APOBEC1, APOE, APP, APRT, AQP1, AQP5, AR, ARC, AREG, ARHGAP11A, ARHGAP24, ARHGEF17, ARHGEF7, ARID3A, ARMC8, ARNT, ARSA, ASCC1, ASCC2, ASCL2, ASPH, ASRGL1,
ATAD3A, ATF3, ATHS, ATM, ATN1, ATOH1, ATP2A3, ATP2B3, ATP2B4, ATP7A, ATR, ATRNL1, AURKA, AURKB, AVP, AXIN1, AXIN2, AZGP1, B2M, B3GNT7, B3GNT8, B4GALNT3, BAAT, BACE2, BAD,
BAG1, BAG3, BAK1, BAMBI, BAP1, BARD1, BAX, BBC3, BCAM, BCAR1, BCL10, BCL11B, BCL2, BCL2L1, BCL2L11, BCL2L12, BCL2L2, BCL9, BCLAF1, BCO1, BDNF, BECN1, BGLAP, BGN, BHLHE22,
BIN1, BIRC3, BIRC5, BIRC6, BIRC7, BLNK, BMAL2, BMF, BMI1, BMP1, BMP2, BMP4, BMPR1A, BMPR2, BNIP3, BNIP3L, BRAF, BRCA1, BRCA2, BRCA3, BRD4, BRIP1, BSG, BUB1, C19orf48P,
C1GALT1, C3, CA13, CA2, CA4, CA8, CA9, CABLES1, CACNA2D1, CACYBP, CALB2, CALCR, CALD1, CALR, CALU, CAP1, CARD8, CASP10, CASP14, CASP2, CASP3, CASP6, CASP8, CASP8AP2, CASP9,
CASR, CAST, CAV1, CBFA2T2, CBLL2, CBR1, CBS, CBX1, CBX3, CBX5, CBX7, CCAR1, CCAT1, CCAT2, CCDC66, CCDC83, CCDC88A, CCK, CCKBR, CCL17, CCL2, CCL20, CCL21, CCL27, CCL5,
CCL7, CCN1, CCN4, CCNA2, CCNB1, CCNC, CCND1, CCND2, CCNDBP1, CCNE2, CCNH, CCR1, CCR5, CCR7, CD151, CD274, CD276, CD28, CD36, CD40, CD40LG, CD44, CD55, CD68, CD80,
CD82, CD9, CDC25A, CDC25C, CDC37, CDC42, CDCP1, CDH1, CDH11, CDH13, CDH17, CDH2, CDHR2, CDK1, CDK2, CDK4, CDK5, CDK5RAP3, CDK6, CDK8, CDKN1A, CDKN1B, CDKN1C, CDKN2A, CDKN2B,
CDKN3, CDX1, CDX2, CEACAM1, CEACAM3, CEACAM5, CEACAM6, CEACAM7, CEBPB, CEBPZ, CELF2, CEMIP, CERS4, CERS5, CERS6, CES2, CETN1, CFH, CFL1, CFLAR, CFP, CFTR, CHAF1A, CHAT, CHD7,
CHDH, CHEK1, CHEK2, CHFR, CHI3L1, CHKA, CHL1, CHPT1, CHRM3, CHRNA4, CIB1, CILK1, CIP2A, CIRBP, CISH, CITED2, CKAP4, CKB, CKM, CLCN4, CLDN1, CLDN11, CLDN2, CLDN3, CLDN7,
CLEC3B, CLIC1, CLN3, CLOCK, CLPTM1L, CLU, CNBP, CNNM4, CNR1, COL11A2, COL14A1, COL18A1, COL2A1, COL4A6, COLCA1, COMMD3-BMI1, COMP, COMT, COPS6, CORO1A, COX5A, COX8A, CP, CPOX, CPQ,
CRABP1, CRAT, CREBBP, CREM, CRIPTO, CRIPTO3, CRISP2, CRISPLD2, CRK, CRP, CRY1, CRY2, CRYAB, CRYZ, CSE1L, CSF1, CSF1R, CSF2, CSF3, CSGALNACT1, CSK, CSNK1A1, CSNK2A1, CSRNP1, CST1,
CST5, CTAA1, CTCF, CTDSPL, CTH, CTHRC1, CTNNA1, CTNNB1, CTNND1, CTSB, CTSE, CTTN, CUEDC2, CUL3, CUL4A, CUX1, CXADR, CXCL1, CXCL10, CXCL12, CXCL13, CXCL17, CXCL8, CXCR1, CXCR2,
CXCR3, CXCR4, CXCR5, CXXC4, CYB5A, CYB5R3, CYBB, CYFIP2, CYP1A1, CYP1A2, CYP24A1, CYP26A1, CYP27B1, CYP2A6, CYP2D6, CYP2E1, CYP2R1, CYP2W1, CYP3A4, CYP4F3, CYP7A1, CYSLTR1, CYSLTR2, DACOR1, DACT1,
DACT2, DAG1, DCAF1, DCC, DCLK1, DCN, DCTN6, DDB1, DDB2, DDIT3, DDX17, DDX21, DDX5, DDX53, DECR1, DEFA5, DEFB103A, DEFB103B, DEFB104A, DEFB104B, DEFB4A, DEFB4B, DEK, DGKZ, DHCR7,
DHDDS, DHFR, DHX32, DHX36, DIABLO, DIAPH1, DICER1, DIXDC1, DKK1, DKK3, DKK4, DLC1, DLD, DLEC1, DLL1, DLL4, DMBT1, DNAJB8, DNASE1, DNM2, DNMT1, DNMT3B, DPEP1, DPP4, DPPA4,
DPYD, DPYS, DRG1, DSC2, DSG2, DSTN, DTL, DTYMK, DUSP2, DVL2, DYRK1B, E2F1, E2F4, EBP, EDIL3, EDN1, EDN2, EDN3, EED, EEF1A1, EEF1A2, EEF1B2P2, EEF2K, EFNB2, EGF,
EGFR, EGLN1, EGLN3, EGR1, EIF2AK3, EIF2S1, EIF3I, EIF3M, EIF4E, EIF4EBP1, EIF4H, EIF5A, ELANE, ELAVL1, ELK1, EME1, ENC1, ENO1, ENPP2, ENPP7, ENTR1, EOMES, EP300, EPAS1, EPCAM,
EPHA1, EPHA2, EPHA3, EPHA7, EPHA8, EPHB2, EPHB4, EPHX1, EPS8, EPX, ERBB2, ERBB3, ERBB4, ERCC1, EREG, ERN1, ESR1, ESR2, ESRP1, ESRRA, ESRRB, ETS1, ETS2, ETV4, EYA4,
EZH2, EZR, F2R, F2RL1, F2RL3, F3, F5, F7, FABP6, FAM3B, FAN1, FAP, FAS, FASLG, FASN, FBLN1, FBN2, FBP1, FBXW11, FBXW7, FCGR3A, FCMR, FDXR, FECH, FEM1B,
FER1L4, FERMT1, FERMT2, FERMT3, FGF1, FGF18, FGF19, FGF2, FGF3, FGF7, FGF9, FGFR2, FGFR3, FGFR4, FHIT, FHL1, FHL2, FJX1, FLI1, FLT1, FLT3LG, FLT4, FN1, FOLR1, FOS,
FOSB, FOSL1, FOXM1, FOXO1, FOXO3, FOXO4, FOXP3, FPGS, FPR2, FRA16D, FSD1, FSD1L, FSTL1, FTH1, FUS, FUT1, FUT4, FUT5, FUT6, FUT7, FXN, FZD1, FZD2, FZD5, FZD7,
FZR1, GABPA, GABRA1, GADD45A, GADD45B, GAEC1, GAL, GALNT12, GAP43, GAPDH, GAST, GATA4, GATA5, GATA6, GATAD2B, GATD3, GATD3B, GC, GCG, GCLC, GCLM, GCNT2, GCNT3, GDE1, GDF15,
GDNF, GEMIN2, GH1, GHR, GHSR, GIT1, GJA1, GJB1, GLB1, GLI1, GLI2, GLI3, GLO1, GLP2R, GLRX3, GLS2, GMDS, GMNN, GNAI2, GNAS, GNB5, GNE, GOT2, GPA33, GPI,
GPR55, GPRC5A, GPX1, GPX2, GPX3, GRAP2, GREM1, GRIN2A, GRK5, GRM3, GRP, GRPR, GSDME, GSEC, GSK3B, GSN, GSS, GSTK1, GSTM1, GSTM2, GSTM5, GSTP1, GSTT1, GTF2H3, GUCA2A,
GUCA2B, GUCY1A1, GUCY2C, H2AX, H3-4, HACD1, HAMP, HAND1, HAPLN1, HAS1, HAS3, HBD, HBEGF, HBP1, HCA1, HCAR2, HCFC1, HCK, HCRT, HCRTR1, HDAC1, HDAC2, HDAC3, HDAC6, HDAC8,
HDAC9, HDGF, HECW2, HES1, HEXB, HFE, HGF, HHIP, HIC1, HIF1A, HINT1, HIP1, HIPK2, HK2, HLA-A, HLA-B, HLA-C, HLA-DRB1, HLA-E, HLA-G, HLTF, HM13, HMGA1, HMGA2, HMGB1,
HMGCR, HMGCS2, HMMR, HMOX1, HNF1A, HNF1A-AS1, HNF4A, HNRNPA1, HNRNPA1P10, HNRNPC, HNRNPDL, HNRNPF, HOTAIR, HOXA4, HOXA9, HOXA@, HOXB-AS3, HOXB13, HOXB7, HOXB@, HPGD, HPGDS, HPP1, HPRT1, HPSE,
HRAS, HSD11B2, HSD17B2, HSD17B7, HSF1, HSP90AA1, HSP90AA2P, HSP90B1, HSPA1A, HSPA1B, HSPA2, HSPA4, HSPA5, HSPA8, HSPA9, HSPB1, HSPB2, HSPB3, HSR, HYCC1, ICAM1, ICOS, ICOSLG, ID3, IDH1,
IDO1, IER5L, IFI27, IFITM3, IFNA1, IFNA13, IFNB1, IFNG, IFNGR1, IFT38, IGF1, IGF1R, IGF2, IGF2BP1, IGFBP1, IGFBP2, IGFBP3, IGFBP4, IGFBP5, IGFBP6, IGFBP7, IHH, IL10, IL13, IL15,
IL17A, IL17C, IL17D, IL17F, IL18, IL1A, IL1B, IL1R2, IL1RN, IL2, IL21, IL22, IL23A, IL23R, IL2RG, IL32, IL33, IL37, IL4, IL6, IL6ST, IMMP1L, IMPA1, ING2, ING4,
INHBE, INPPL1, INSIG2, IQGAP1, IRF1, IRF2, IRF3, IRF5, IRF9, IRS1, IRS2, IRX5, ISYNA1, ITGA3, ITGA4, ITGA5, ITGA7, ITGAM, ITGAX, ITGB3, ITGB4, ITGB6, ITIH4, ITK, JAG1,
JAK2, JAK3, JARID2, JAZF1, JMJD6, JUN, JUNB, JUND, KANK2, KAT2B, KAT5, KCMF1, KCNA3, KCND3, KCNH2, KDM1A, KDM4A, KDM4B, KDM4C, KDM4D, KDM5B, KDM6B, KDR, KEAP1, KHDRBS1,
KIF22, KIF2C, KISS1, KISS1R, KIT, KL, KLF14, KLF4, KLF5, KLHL27, KLK1, KLK14, KLK4, KLK6, KLK7, KLRC4-KLRK1, KLRK1, KMT2A, KPNA2, KRAS, KRT19, KRT20, KRT23, KRT8, L1CAM,
LAMA1, LAPTM4B, LBR, LCK, LCN2, LCP1, LDHA, LDHB, LDLR, LEF1, LEP, LEPR, LGALS1, LGALS3, LGALS3BP, LGALS9, LGR5, LGR6, LIAT1, LIFR, LIG4, LILRB1, LIMD2, LIMS1, LIMS2,
LIMS3, LIMS4, LIN28A, LIN28B, LINC01194, LLGL1, LMNA, LMNB1, LNPEP, LOC101930123, LOC102723996, LOC107984148, LOX, LOXL2, LPA, LPAR1, LPAR2, LPAR3, LPL, LRATD1, LRG1, LRP1B, LRPPRC, LRRC59, LSR,
LTB4R, LTF, LUM, LYPD4, MACC1, MACROH2A1, MAD1L1, MAD2L2, MAGI3, MALAT1, MALL, MAOB, MAP2K1, MAP2K3, MAP2K5, MAP2K6, MAP2K7, MAP3K20, MAP3K21, MAP3K5, MAP3K7, MAP3K8, MAPK1, MAPK12, MAPK14,
MAPK3, MAPK7, MAPK8, MAPK9, MARCKS, MARCKSL1, MARK2, MAT2A, MAX, MBD2, MBD4, MBL2, MBL3P, MC4R, MCAM, MCC, MCL1, MCM2, MCM7, MDK, MDM2, MDM4, ME1, MECOM, MED1,
MED12, MED15, MEGF8, MEP1A, MEST, MET, METAP1D, MGAT5, MGLL, MGMT, MIA, MICA, MIF, MIP, MIR106A, MIR106B, MIR107, MIR126, MIR1288, MIR1290, MIR1299, MIR130A, MIR133B, MIR135B, MIR136,
MIR137, MIR140, MIR141, MIR142, MIR143, MIR145, MIR146B, MIR147A, MIR155, MIR17, MIR17HG, MIR182, MIR186, MIR18A, MIR192, MIR193A, MIR195, MIR196B, MIR19A, MIR200A, MIR200B, MIR200C, MIR202, MIR203A, MIR20A,
MIR21, MIR210, MIR214, MIR215, MIR22, MIR224, MIR23A, MIR23B, MIR25, MIR26A1, MIR26B, MIR27A, MIR27B, MIR29B1, MIR29B2, MIR29C, MIR302A, MIR30A, MIR30C1, MIR30C2, MIR30D, MIR30E, MIR31, MIR320A, MIR324,
MIR335, MIR338, MIR342, MIR345, MIR346, MIR34A, MIR34B, MIR34C, MIR362, MIR363, MIR374A, MIR374B, MIR375, MIR424, MIR4262, MIR429, MIR451A, MIR483, MIR487B, MIR490, MIR492, MIR493, MIR494, MIR498, MIR502,
MIR503, MIR506, MIR551A, MIR570, MIR608, MIR612, MIR675, MIR6883, MIR885, MIR93, MIR938, MIR98, MITF, MKI67, MLH1, MLH3, MLXIP, MME, MMP1, MMP12, MMP13, MMP14, MMP17, MMP2, MMP21,
MMP23A, MMP23B, MMP25, MMP3, MMP7, MMP9, MMRN1, MPG, MPHOSPH8, MPO, MPRIP, MPZ, MRC1, MRE11, MS4A12, MSC, MSH2, MSH3, MSH6, MSI1, MSLN, MSN, MST1, MST1R, MT-CO1,
MT-CO2, MT-CO3, MT1F, MT2A, MTA2, MTCO2P12, MTDH, MTG1, MTHFD1, MTHFR, MTOR, MTR, MTRR, MTX1, MUC1, MUC13, MUC15, MUC2, MUC3A, MUC4, MUC5AC, MUC5B, MUL1, MUS81, MUTYH,
MVP, MXD1, MYB, MYBPC3, MYC, MYCN, MYD88, MYEOV, MYLIP, MYO1A, NAA40, NANOG, NAPEPLD, NAT1, NAT10, NAT2, NAV2, NCAM1, NCOA3, NCOR2, NDRG1, NDRG2, NECTIN4, NEDD4, NEDD9,
NEMF, NEU3, NEUROD1, NF1, NFATC1, NFATC2, NFE2L2, NFKB1, NFKB2, NFKBIA, NGB, NGF, NHERF2, NID1, NKX2-1, NLK, NLRP1, NLRP12, NLRX1, NME1, NME1-NME2, NME2, NME4, NME6, NME7,
NME9, NMRAL2P, NOC2L, NOD2, NOS2, NOTCH1, NOTCH2, NOX1, NOX4, NOXA1, NOXO1, NPHS1, NPM1, NQO1, NR0B1, NR0B2, NR1H2, NR1H4, NR1I2, NR1I3, NR2C2, NR2F2, NR2F6, NR3C1, NR3C2,
NR4A1, NR4A2, NR5A2, NRAS, NRCAM, NRIP1, NRP1, NRP2, NSUN2, NT5C2, NT5E, NTN1, NTNG1, NTRK1, NTRK2, NTS, NTSR1, NUAK1, NUCB2, NUDT1, OAS1, OAS3, OBP2A, ODC1, OGA,
OGG1, OLFM4, OPN1LW, ORC6, OSM, OSMR, OXT, P2RX5, PADI2, PAEP, PAG1, PAK1, PAK4, PAK5, PALD1, PALLD, PARP1, PARP4, PAWR, PAX2, PBK, PBRM1, PCBD2, PCBP4, PCDHA@,
PCLAF, PCNA, PCP4, PDCD1, PDCD4, PDCD6, PDE3B, PDGFRB, PDIK1L, PDK4, PDLIM3, PDLIM4, PDLIM5, PDLIM7, PDPK1, PDRG1, PDXP, PEBP1, PER1, PER2, PER3, PES1, PF4, PGK1, PHF20,
PHF21B, PHLDA1, PHLDB2, PHLPP1, PIAS2, PIAS4, PIGR, PIK3CA, PIK3CB, PIK3CD, PIK3CG, PIK3R1, PIK3R2, PIM2, PIM3, PIN1, PIP, PIWIL2, PKD2, PKD2L1, PKM, PLA2G10, PLA2G1B, PLA2G2A, PLA2G2D,
PLA2G3, PLA2G4A, PLA2G7, PLAA, PLAAT4, PLAC8, PLAT, PLAU, PLAUR, PLB1, PLCB1, PLCG1, PLD1, PLD2, PLG, PLK1, PLK4, PLS3, PLXDC1, PMEL, PMEPA1, PMP22, PMS1, PMS2, PNO1,
PODXL, POLB, POLD1, POLD3, POLDIP2, POPDC1, POTEF, POU2AF3, POU5F1, PPARA, PPARD, PPARG, PPARGC1A, PPARGC1B, PPBP, PPIB, PPIL1, PPM1H, PPOX, PPP1R12C, PPP1R13B, PPP1R13L, PPP1R1A, PPP1R2C, PPP2R1B,
PRAP1, PRB1, PRC1, PRDM2, PRDM5, PRDX1, PRDX2, PRDX3, PRDX5, PRH2, PRKAA1, PRKAA2, PRKAB1, PRKAR1A, PRKCA, PRKCB, PRKD1, PRKDC, PRKN, PRMT1, PRODH, PROM1, PROX1, PRP4K, PRPF40A,
PRPF6, PRR5-ARHGAP8, PRRT1, PRRT2, PRSS1, PRSS22, PRSS55, PSD3, PSG2, PSMB6, PSMB8, PSMD10, PSMD9, PTBP1, PTEN, PTGDS, PTGER1, PTGER3, PTGER4, PTGES, PTGIS, PTGS1, PTGS2, PTHLH, PTK2,
PTK2B, PTK6, PTK7, PTN, PTP4A3, PTPA, PTPN1, PTPN11, PTPN12, PTPN13, PTPN3, PTPN6, PTPRG, PTPRJ, PTPRM, PTTG1, PUF60, PVT1, PWAR1, PWAR4, PXN, PYCARD, QRSL1, QTGAL, RAB25,
RAB32, RABGEF1, RAC1, RAC2, RACK1, RAD21, RAD50, RAD51, RAD54B, RAF1, RAG1, RALBP1, RAN, RANBP2, RANBP3, RAP1A, RAP1GAP, RAPGEF1, RARB, RARRES1, RASA1, RB1, RBBP6, RBBP8, RBM14,
RBM14-RBM4, RBM3, RBM38, RBMS3, RCN1, RCOR1, RDX, RECK, REEP5, REEP6, REG3A, REG4, RELA, REN, RET, RETN, RETREG1, RFC1, RFTN1, RGCC, RGS10, RGS19, RHBDF1, RHOA, RHOBTB1,
RHOJ, RIGI, RIMS2, RIN1, RIOK1, RIOX2, RIPK1, RIPK3, RMC1, RMDN1, RMDN2, RMDN3, RNASE3, RNASEL, RNF14, RNF19A, RNF34, RNF43, RNU1-4, ROR2, RORA, ROS1, RPE65, RPL29, RPL37,
RPLP1, RPS18, RPS19, RPS20, RPS27A, RPS6KA1, RPS6KA2, RPS6KA3, RPS6KA5, RPS6KB1, RPSA, RRAD, RRM1, RRM2B, RSF1, RSPO1, RTL10, RUNX1, RUNX1T1, RUNX2, RUNX3, RUVBL1, RUVBL2, RXRA, RXRG,
S100A4, S100A6, S100A9, S100P, SAA1, SAC3D1, SALL1, SAMD9, SAMHD1, SART3, SASH1, SAT1, SATB2, SCAF1, SCAF11, SCD, SCGB2A1, SCN5A, SCRN1, SDC1, SDC2, SDC4, SDCCAG8, SDF4, SDS,
SEA, SEC14L2, SELE, SELENOF, SELENOP, SEMA3F, SEMA6A, SENP1, SERPINB3, SERPINB5, SERPINB6, SERPINE1, SERPINF1, SERTAD1, SESN2, SETD1A, SETD2, SF3B1, SFPQ, SFRP1, SGO1, SGSM3, SH3KBP1, SH3PXD2B, SHH,
SHMT1, SI, SIAH1, SIGIRR, SIGLEC7, SIK2, SIM2, SIRT1, SIRT2, SIRT3, SIRT6, SIVA1, SKP2, SLC10A2, SLC12A5, SLC12A9, SLC14A2, SLC16A1, SLC19A1, SLC22A1, SLC22A3, SLC25A20, SLC25A37, SLC26A2, SLC26A3,
SLC2A1, SLC2A14, SLC2A2, SLC2A3, SLC2A4, SLC35A2, SLC4A2, SLC52A1, SLC52A2, SLC5A5, SLC5A8, SLC6A8, SLC7A1, SLC9A4, SLCO1B1, SLCO1B3, SLCO6A1, SLFN12, SLPI, SMAD2, SMAD3, SMAD4, SMAD7, SMAD9, SMARCA1,
SMG1, SMOC2, SMPD1, SMPD2, SMR3B, SMUG1, SNAI1, SNAI2, SND1, SNED1, SNRK, SNX1, SNX9, SOAT1, SOCS1, SOCS3, SOD2, SORBS1, SOX12, SOX17, SOX2, SOX9, SP1, SP4, SPAG9,
SPARC, SPARCL1, SPDEF, SPHK1, SPHK2, SPINK1, SPINT1, SPN, SPON2, SPP1, SPRY2, SPTAN1, SPTBN1, SPZ1, SQSTM1, SRC, SRPRB, SRRM2, SRSF10, SRSF3, SRSF6, SST, SSTR2, SSX2, SSX2B,
ST13, ST14, ST6GAL1, ST7, STAT1, STAT2, STAT3, STAT5A, STAT6, STC1, STIM2, STK11, STK3, STK31, STS, SUCLA2, SULT1A1, SULT1E1, SUPT5H, SUZ12, SYBU, SYK, SYNCRIP, TACSTD2, TAFAZZIN,
TAGLN, TAP1, TBC1D9, TBPL1, TBPL2, TBX18, TBX5, TCERG1L, TCF19, TCF4, TCF7, TCF7L2, TCHP, TCIM, TDG, TDRD6, TEK, TEKT5, TENM1, TENM3, TERF2, TERF2IP, TERT, TET1, TFAP2A,
TFF1, TFF2, TFF3, TFPI, TFPI2, TFRC, TGFA, TGFB1, TGFB2, TGFB3, TGFBI, TGFBR1, TGFBR2, TGFBR3, TGM2, THAP11, THBS1, THBS2, THY1, TIA1, TIAL1, TICAM2, TIMM8A, TIMP1, TIMP2,
TIMP3, TIPARP, TLE6, TLR2, TLR3, TLR4, TLR5, TLR9, TM4SF1, TM7SF2, TMED7, TMED7-TICAM2, TMEFF2, TMEM69, TMEM8B, TMPRSS4, TMSB15B, TMSB4X, TNC, TNF, TNFAIP8, TNFRSF10A, TNFRSF10B, TNFRSF10C, TNFRSF10D,
TNFRSF1A, TNFRSF1B, TNFRSF25, TNFRSF6B, TNFRSF9, TNFSF10, TNFSF12, TNFSF12-TNFSF13, TNFSF9, TNKS, TNS4, TOP1, TOP2A, TP53, TP53COR1, TP53INP1, TP63, TP73, TPBG, TPM2, TPM3, TPT1, TPX2, TRA2B, TRAF1,
TRAF2, TRAF6, TRAPPC9, TRBV20OR9-2, TRIM15, TRIM21, TRIM27, TRP-AGG2-5, TRPC1, TRPV6, TSACC, TSC1, TSPO, TTYH2, TUBA1B, TUSC7, TWIST1, TXN, TXNRD1, TYK2, TYMP, TYMS, TYRP1, UBA52, UBD,
UBE2I, UBXN11, UBXN2A, UCN, UCP1, UCP2, UGCG, UGT1A, UGT1A1, UGT1A6, UGT1A7, UGT1A9, UGT2B17, UHRF1, ULBP1, ULK1, UMPS, UNC5C, UNG, UPRT, UQCRFS1, USE1, USF1, USH1C, USP10,
USP14, USP22, USP4, USP46, USP7, UTS2, UTS2R, UVRAG, VANGL1, VASH1, VCAM1, VDR, VEGFA, VEGFB, VEGFC, VIM, VIP, VIPR1, VPS11, VTA1, WAS, WASF3, WDR20, WHRN, WIF1,
WLS, WNT1, WNT11, WNT3, WNT3A, WNT5A, WRN, WT1, WWOX, WWTR1, XAF1, XDH, XIAP, XIST, XPC, XPO1, XPR1, XRCC1, XRCC2, XRCC3, XRCC5, XRCC6, XRS, YAP1, YBX1,
YES1, YPEL3, YTHDC2, YWHAZ, YY1, YY1AP1, ZBTB10, ZBTB17, ZBTB7A, ZBTB7C, ZC3H12D, ZEB1, ZEB2, ZFP36, ZHX2, ZIC1, ZKSCAN3, ZMAT3, ZMIZ1, ZNF143, ZNF217, ZNF277, ZNF331, ZNF410, ZNRD2
